# diarrhea 12, with microvillus atrophy

Organism: Homo sapiens
Source: GenCC gene-disease validity submissions

Genes (1):
- STX3 (syntaxin 3): strong (autosomal recessive, PanelApp Australia) PMID:24726755 PMID:25358429

Identifier: MONDO:0030335
